# LN229 CENTRAL NERVOUS SYSTEM

Organism: Homo sapiens
Source: Enrichr library Cancer Cell Line Encyclopedia
Set type: genes highly expressed in a cancer cell line relative to other lines
Resource: https://portals.broadinstitute.org/ccle/home

Genes (46):
MAG, ROPN1, PCDHB18P, CCDC181, SERPINA3, SOX10, ZNF295-AS1, LOC100129427, TF, CAPS, FGF12, LOC100506834, REM1, COL11A1, DEFB124, SUSD5, C1QTNF2, LOC340037, PCDHB8, EXTL1, SOX5, H1-9P, CHST1, MMP16, PCDHB13,
APCDD1L, OCLM, PRSS33, PCDHB15, S100B, GAL3ST4, CHRM3, RARB, CDH19, SNRPB2, PDE1C, XK, KIAA1755, TRIOBP, SLC14A1, PLP1, PCDHB7, RHOJ, ST8SIA5, MOSMO, FABP7
